Organism: Mus musculus (genes given as human orthologs)
Source: Harmonizome dataset MPO Gene-Phenotype Associations
Set type: phenotype
Association: gene-phenotype associations from phenotyping studies of knockout mice
Measurement: association by various assays depending on phenotype

Genes (8):
- ATAD3A (ATPase family AAA domain containing 3A)
- CXXC1 (CXXC finger protein 1)
- MAP2K1 (mitogen-activated protein kinase kinase 1)
- MAPK1 (mitogen-activated protein kinase 1)
- POU2F1 (POU class 2 homeobox 1)
- PPP1R8 (protein phosphatase 1 regulatory subunit 8)
- SOX2 (SRY-box transcription factor 2)
- TFAP2C (transcription factor AP-2 gamma)

Gene set: absent ectoplacental cone
missing the thickened trophoblast of the blastocyst in rodents that becomes the fetal portion of the placenta (Mammalian Phenotype Ontology, MP_0001717)
Link: http://www.informatics.jax.org/searches/Phat.cgi?id=MP:0001717
